# hyaluronan biosynthetic process

Organism: Danio rerio
Source: FishEnrichr library Phenotype GeneRIF
Set type: genes linked to the term through PubMed papers that mention both

Genes (17):
192346, cemip2, crip2, fgf3, fgf8a, gja1b, hapln1a, has2, hmmr, igf2bp1, med10, nppa, nppb, sema3d, shha, tbx2b, vegfaa
